Rhabdomyoma
Homo sapiens, Rat Genome Database disease ontology annotations

A benign tumor derived from striated muscle. It is extremely rare, generally occurring in the tongue, neck muscles, larynx, uvula, nasal cavity, axilla, vulva, and heart. These tumors are treated by simple excision. (Dorland, 27th ed; DeVita Jr et al., Cancer: Principles & Practice of Oncology, 3d ed, p1354)

Identifier: DOID:9003122
Synonyms: Rhabdomyomas
Parent terms: is a myoma
Child terms with annotated genes: Cardiac Rhabdomyoma (1)
Evidence codes: EXP inferred from experiment; IAGP association of genotype and phenotype

Genes annotated directly (3):
- TSC2 (TSC complex subunit 2): IAGP from ClinVar PMID:25741868
- POMC (proopiomelanocortin): EXP from CTD PMID:10908253
- TSC1 (TSC complex subunit 1): IAGP from ClinVar PMID:10227394; IAGP from ClinVar PMID:25741868
